MAFF
Homo sapiens, Harmonizome dataset Pathway Commons Protein-Protein Interactions

v-maf avian musculoaponeurotic fibrosarcoma oncogene homolog F. The protein encoded by this gene is a basic leucine zipper (bZIP) transcription factor that lacks a transactivation domain. It is known to bind the US-2 DNA element in the promoter of the oxytocin receptor (OTR) gene and most likely heterodimerizes with other leucine zipper-containing proteins to enhance expression of the OTR gene during term pregnancy. The encoded protein can also form homodimers, and since it lacks a transactivation domain, the homodimer may act as a repressor of transcription. This gene may also be involved in the cellular stress response. Multiple transcript variants encoding two different isoforms have been found for this gene. [provided by RefSeq, Jun 2009] (NCBI Entrez Gene Database, 23764)

Link: http://www.ncbi.nlm.nih.gov/gene/23764
Set type: interacting protein
Association: protein-protein associations from low-throughput or high-throughput protein-protein interaction data
Measurement: association by data aggregation

Genes (33):
ARF1 ARF3 ATF3 BACH1 BACH2 BATF2 BATF3 DDIT3 DYNLL1 FOS GTF2A1L HDAC5 HMMR HOXD12 MAFG MAFIP MAFK MAX MYC NFE2 NFE2L1 NFE2L2 NFE2L3 NFIL3 NR3C1
NRF1 OVOL1 PARP1 PPARG PRRX1 PSAP SACK1D SUMO2
